Organism: Homo sapiens
Source: ChEA3 tissue library, innate immunity
Content: genes co-expressed with the factor in samples of this tissue

Co-expressed genes (300):
WDR11, GASK1B, GALM, ZBED3, CYFIP1, TMEM119, SLC36A1, SNX2, SLC23A2, SLC46A1, RP4-562J12.1, SLC48A1, MMP9, GNPDA1, RP11-404K5.3, SGPL1, SCAMP2, SLC37A2, SLC38A7, NPL, CAB39, TNFRSF11A, RXRA, ME2, CD84,
PLXND1, RAB5C, LGMNP1, ARRB1, SNX12, PAPSS1, MKNK1, SHTN1, TTYH3, PRAMEF35P, SPATA12, LGMN, OR5M1, GAS7, SWAP70, WDR81, MYO5A, GNAI2, FAM120A, MYO7A, PRKACA, PDIA6, SORD, SLC38A6, PLD3,
MFSD1, IFNGR1, PLEKHB2, SLC9A9, GRAMD4, NCKAP5L, SKAP2, OGDH, SLC7A8, TPP1, DEPTOR, LGALS9, TMEM164, CD4, MAN2B1, CD180, CRHBP, DARS2, MDFIC, LASP1, CALHM2, ATG7, UAP1L1, HNMT, PRDX3,
ADAP2, TMEM86A, TPD52L2, TAFA4, PITHD1, RHOA, MPP1, CYRIB, IDH2, ANXA2, RP11-111A24.2, TM7SF3, FAM78A, PRKACB, PLBD2, TNS1, HAVCR2, ARHGDIB, NISCH, TGFBRAP1, RAP2B, TM9SF2, M6PR, SEC24D, CFL1,
ALDH3B1, VWFP1, ZDHHC7, MFN2, DOCK2, PLPP4, CD163, RAB3IL1, GRB2, DCLRE1B, ABCC5, BMP2K, RP11-185N2.1, TBC1D9B, GHDC, KCNAB2, NCKAP1L, TGFBI, RP11-173M1.3, APMAP, GLMP, FAM91A1, VPS35L, CCR1, GANAB,
INPPL1, ME1, UBAC1, SLCO2B1, SLC27A4, CORO1B, NCEH1, SCP2, TRAF7, MERTK, CLN6, SNX1, DCAF12, FUCA2, PLA2G15, PPM1H, RASL11B, HTT, KIAA0930, SNX5, DNMT1, PDLIM1P3, CAPN1, IMMT, PARVB,
CHMP3, CALR, ATP6V1A, IL18BP, ICMT, RP3-359N14.1, AIFM1, SORD2P, AP1B1, NRROS, WDR91, CSF1R, APH1A, LACC1, MAFB, CERS2, RPN1, SSR3, SUMO3, COMMD9, KLHL41, SND1, ZYX, TPCN1, RB1,
PSAP, SUCLG2, TLR4, DDOST, LPXN, SLC45A3, MAPRE1, TRIM65, MAPKAP1, PLEKHO2, MIPEP, CAPZA2, ZBED1, PLPBP, DAB2, HEBP1, FRMD4B, HCLS1, FAH, FNTB, DOP1B, GNPTAB, RPN2, PGM2, HGSNAT,
WASF2, GSDMA, SLC4A7, SLC37A4, SETD3, GLIPR1, ZNF185, LRP1, LRRC37A13P, SAMHD1, CHST13, FAM53B, ASB9, WWP1, KLF13, SNX24, EFCAB14, SFXN3, RP11-676B18.2, ATP6V1B2, WIPF1, TBC1D14, CD68, CARD6, MACROH2A1,
HM13, RAP1A, CAPZB, TXNRD3, MIEF1, FUCA1, SCAMP4, CPT2, UQCRC2, TMEM127, JDP2, FZD1, GPX1P1, GBA1, AKR1A1, TMEM94, HADHB, SDHC, APEH, CTSB, PCBP1, TMEM250, P4HB, FKBP15, SEC23B,
TM6SF1, TOMM40L, RASA1, ENG, PTPA, ARPC4, RNPEP, TMEM214, KRT17P6, TEF, SLC35F6, ARPC1B, KCTD12, SNX17, AHCY, WASHC5, IDH1, TLR6, LILRB5, PSMC2, TUBA1C, TBC1D1, TLN1, RREB1, GSR,
ASAH1, RGL1, TPMT, MAP3K3, AP2A2, SLC39A1, RP11-598P20.5, TGFBR2, OSBPL11, GPNMB, FASTKD1, NAGA, SLC25A43, C1QL3, GPX1, KIF1C, RP11-724O16.1, PIGN, EEF2K, C3orf22, PLB1, SLC25A5, EFR3A, PI4K2A, RCC2P6

Transcription factor: SPIC (Spi-C transcription factor)
